Organism: Rattus norvegicus
Source: Gene Ontology annotations
Aspect: biological process
Evidence codes: IBA biological aspect of ancestor; IDA direct assay; IEA electronic annotation; ISO sequence orthology; ISS sequence or structural similarity

Genes annotated directly (9):
- LOC120101643 (sodium/nucleoside cotransporter 2-like): involved in, IEA; IBA
- LOC120101644 (sodium/nucleoside cotransporter 2-like): involved in, IEA; IBA
- Slc28a1 (solute carrier family 28 member 1): involved in, IEA; ISO
- Slc28a2 (solute carrier family 28 member 2): involved in, IEA; IBA; ISO
- Slc28a3 (solute carrier family 28 member 3): involved in, IEA; ISO
- Slc29a1 (solute carrier family 29 member 1): involved in, IDA PMID:9353301; IEA; ISO
- Slc29a2 (solute carrier family 29 member 2): involved in, IDA PMID:9353301; IEA; ISO
- Slc29a3 (solute carrier family 29 member 3): involved in, IEA; ISS; ISO
- Slc29a4 (solute carrier family 29 member 4): involved in, IEA

Further genes annotated to more specific terms (1):
Slc25a26

GO term: nucleoside transmembrane transport
The directed movement of nucleoside across a membrane.
Identifier: GO:1901642
Synonyms: nucleoside membrane transport
Parent terms: is a nucleoside transport; is a transmembrane transport
Child terms with annotated genes: purine nucleoside transmembrane transport (7); uridine transmembrane transport (6); nucleoside import across plasma membrane (1)
